MITF 21258399 ChIP-Seq MELANOMA Human (part 2 of 2)
Homo sapiens, Enrichr library ChEA 2022

Study: PMID:21258399
Set type: target genes near binding peaks of a transcription factor in ChIP experiments
Resource: https://maayanlab.cloud/chea3/

Genes, continued:
MRAP, MRC2, MREG, MRGPRF, MRPL2, MRPL23, MRPL27, MRPL30, MRPL34, MRPL35, MRPL36, MRPL40, MRPL44, MRPL48, MRPS15, MRPS16, MRPS17, MRPS18A, MRPS2, MRPS22, MRPS25, MRPS27, MRPS28, MRPS34, MRRF,
MSGN1, MSH2, MSH5, MSH6, MSI1, MSI2, MSL1, MSL2, MSN, MSRA, MSRB2, MT1X, MTA3, MTAP, MTCH1, MTCH2, MTDH, MTF1, MTHFD1, MTHFD1L, MTHFD2, MTMR12, MTMR14, MTPAP, MTRF1L,
MTRR, MTSS1, MTUS1, MTUS2, MUC20, MUC5B, MUS81, MX1, MX2, MXD1, MXI1, MXRA7, MYBL1, MYBL2, MYEOV, MYH10, MYH11, MYH3, MYH7B, MYH9, MYL10, MYL5, MYL9, MYLIP, MYLK,
MYLK3, MYO10, MYO16, MYO18A, MYO19, MYO1C, MYO1D, MYO1E, MYO1H, MYO3B, MYO5A, MYO5B, MYO9B, MYOF, MYOM2, MYOZ2, MYRIP, MYT1, MZF1, N4BP1, NAA40, NAA50, NAB1, NAB2, NACA,
NADK, NAGK, NAGLU, NAGPA, NAMPT, NANP, NAP1L4, NAPA, NARF, NARS2, NAT10, NAT9, NAV1, NAV2, NBAS, NBEA, NBL1, NBN, NBPF1, NBPF15, NCALD, NCAM2, NCAPH, NCBP2, NCCRP1,
NCEH1, NCF2, NCKAP1, NCKAP5, NCKAP5L, NCOA2, NCOA3, NCOA5, NCOA6, NCOA7, NCOR2, NDE1, NDST1, NDST4, NDUFA7, NDUFAB1, NDUFAF4, NDUFB7, NDUFS6, NDUFS7, NDUFV2, NEDD4L, NEDD9, NEK6, NES,
NEU1, NEU3, NEURL2, NF1, NF2, NFAM1, NFASC, NFATC1, NFATC2, NFATC2IP, NFATC3, NFATC4, NFE2L2, NFE2L3, NFIA, NFIB, NFIC, NFIX, NFKB1, NFKBIA, NFKBIZ, NFX1, NFYC, NHLH1, NHS,
NHSL1, NHSL2, NHSL3, NIN, NINJ1, NINJ2, NIPAL3, NIT2, NKD2, NKPD1, NKX2-3, NLGN1, NLN, NLRC5, NLRP6, NLRP9, NME1, NME2, NME4, NMNAT1, NMNAT2, NNAT, NNT, NOAZFP, NOC3L,
NOG, NOL3, NOL8, NOP10, NOP14, NOP58, NOS1AP, NOTCH1, NOTUM, NOX5, NOXO1, NPAS2, NPAS3, NPC1, NPC2, NPFFR1, NPHP4, NPL, NPLOC4, NPM1, NPPA, NPTN, NPTXR, NPY, NQO1,
NQO2, NR1D1, NR1D2, NR1I2, NR2E3, NR3C2, NR4A1, NR4A3, NR6A1, NRARP, NRAS, NRBF2, NRBP2, NRG2, NRG3, NRIP1, NRN1, NRP2, NRSN2, NRXN1, NRXN2, NSMAF, NSMCE2, NSUN2, NSUN4,
NT5C, NT5DC1, NT5DC3, NT5M, NTHL1, NTM, NTN1, NTN4, NTN5, NTRK2, NTRK3, NTSR1, NUBPL, NUCLEOLIN, NUDCD3, NUDT1, NUDT13, NUDT14, NUDT3, NUDT6, NUDT9, NUFIP2, NUMBL, NUP188, NUP210,
NUP214, NUP50, NUP85, NUP88, NUP93, NUPR1, OAF, OAS2, OAT, OBSCN, OC90, OCA2, ODAM, ODC1, ODF2L, OGDH, OLFML2A, OLFML2B, OMA1, OPA1, OPHN1, OR10H2, OR10V1, OR14I1, OR1F1,
OR2V2, OR5AU1, OR7A10, OR7A5, OR7C2, OR9G9, ORAI1, ORAI2, ORAI3, ORMDL1, OSBP, OSBPL10, OSBPL11, OSBPL1A, OSBPL3, OSBPL5, OSBPL8, OSBPL9, OSGEPL1, OSGIN1, OSTC, OSTM1, OTOL1, OTOP1, OTUB1,
OTUD1, OTUD3, OTUD6B, OTUD7B, OVOL2, OXA1L, OXCT1, P2RX7, P2RY14, P2RY6, P4HB, PABPN1, PACRG, PACS1, PACS2, PACSIN1, PACSIN2, PADI1, PADI2, PADI3, PADI4, PAG1, PAICS, PAIP1, PAK1,
PAK1IP1, PAK4, PALB2, PAMR1, PANK1, PANK2, PANK3, PANX1, PAPOLA, PARD3, PARD6B, PARL, PARN, PARP15, PARP16, PARP3, PARP8, PARS2, PARVA, PARVB, PATL1, PATZ1, PAX3, PBRM1, PBX4,
PC, PCBP1, PCCA, PCCB, PCDH1, PCDH7, PCDHGC5, PCGF1, PCGF2, PCK1, PCM1, PCMTD2, PCNP, PCOLCE2, PCSK6, PCYT1A, PCYT2, PDCD10, PDCD1LG2, PDCD6, PDCD6IP, PDCL3, PDE12, PDE3A, PDE4A,
PDE4B, PDE4D, PDE4DIP, PDE6D, PDE7A, PDE8A, PDE9A, PDGFA, PDGFRL, PDIA4, PDIA5, PDIA6, PDIK1L, PDILT, PDK3, PDK4, PDLIM5, PDP2, PDPR, PDS5A, PDSS2, PDXDC1, PDXK, PDXP, PDYN,
PDZRN3, PDZRN4, PEBP1, PEBP4, PECR, PELI2, PEPD, PER1, PER3, PES1, PET117, PEX26, PEX5L, PFDN2, PFKFB2, PFKFB3, PFKP, PFN2, PFN4, PGAM1, PGAM5, PGAP2, PGBD2, PGBD5, PGLS,
PGM1, PGM5, PGRMC2, PHACTR1, PHACTR3, PHACTR4, PHAX, PHC2, PHEX, PHF1, PHF20, PHF3, PHF6, PHGDH, PHKG2, PHLDA1, PHLDA3, PHLDB1, PHLDB2, PHLPP1, PHTF2, PHYH, PHYHIP, PI15, PI16,
PI4K2A, PI4K2B, PI4KA, PI4KB, PIAS4, PICALM, PICK1, PIGH, PIGP, PIGT, PIGU, PIK3C2B, PIK3CB, PIK3CD, PIK3IP1, PIK3R2, PIK3R3, PIK3R4, PIKFYVE, PILRB, PIM1, PIM2, PIM3, PIN1, PINX1,
PIP4K2A, PIP4K2C, PIP5K1A, PIP5K1B, PIR, PISD, PITPNB, PITPNC1, PITPNM2, PITPNM3, PIWIL3, PIWIL4, PKD1L1, PKD1L2, PKD2L1, PKHD1, PKN1, PKN2, PKN3, PKNOX1, PKNOX2, PKP1, PKP4, PLA2G10, PLA2G1B,
PLA2G4C, PLA2G6, PLAC9, PLAT, PLAU, PLB1, PLBD2, PLCB1, PLCB4, PLCE1, PLCG1, PLCXD3, PLD1, PLD3, PLD5, PLD6, PLEKHA2, PLEKHA5, PLEKHA7, PLEKHA8, PLEKHB1, PLEKHB2, PLEKHF1, PLEKHF2, PLEKHG1,
PLEKHG2, PLEKHG3, PLEKHG4, PLEKHH1, PLEKHH2, PLEKHM2, PLEKHO2, PLIN3, PLK1, PLOD1, PLP1, PLSCR1, PLTP, PLXDC1, PLXNA1, PLXNA2, PLXNA4, PLXNC1, PLXND1, PM20D2, PMAIP1, PMF1, PMM1, PMVK, PNLDC1,
PNLIPRP2, PNO1, PNPLA3, PNPO, PODN, PODXL2, POFUT3, POGK, POLA1, POLD2, POLDIP2, POLM, POLR1A, POLR1B, POLR2B, POLR2F, POLR3E, POLR3H, POM121L2, POMGNT1, POMT2, POP5, POPDC2, POU3F1, POU3F3,
POU6F2, PPARA, PPARD, PPARGC1A, PPARGC1B, PPAT, PPCDC, PPEF1, PPFIA1, PPFIA2, PPFIA3, PPFIBP1, PPFIBP2, PPIA, PPIF, PPL, PPM1A, PPM1F, PPM1H, PPP1CC, PPP1R10, PPP1R11, PPP1R12B, PPP1R13B, PPP1R15A,
PPP1R1B, PPP1R3B, PPP1R3E, PPP2R1B, PPP2R3C, PPP2R5A, PPP2R5C, PPP3R1, PPRC1, PPT1, PPTC7, PRAME, PRCD, PRCP, PRDM10, PRDM15, PRDM16, PRDX1, PRDX4, PRDX6, PRELP, PREP, PREPL, PREX1, PRF1,
PRG3, PRICKLE3, PRIM2, PRKAA1, PRKACB, PRKAG2, PRKAR1A, PRKAR1B, PRKAR2B, PRKCA, PRKCB, PRKCD, PRKCE, PRKCH, PRKCSH, PRKCZ, PRKD1, PRKD2, PRKD3, PRKRIP1, PRKX, PRM1, PRMT2, PRMT3, PRMT7,
PRMT8, PROCA1, PRODH, PROK1, PROM1, PROS1, PROZ, PRP4K, PRPF3, PRPF38B, PRPF39, PRPF40B, PRPF6, PRPH, PRR3, PRR5, PRR5L, PRR7, PRSS16, PRSS21, PRSS8, PRTG, PRUNE2, PSAP, PSCA,
PSD3, PSEN2, PSMA1, PSMA7, PSMB2, PSMB3, PSMB4, PSMC4, PSMD6, PSMG1, PSMG4, PSPC1, PSRC1, PTAFR, PTCH1, PTDSS1, PTDSS2, PTGDS, PTGFRN, PTK6, PTMA, PTP4A1, PTP4A2, PTPDC1, PTPN1,
PTPN2, PTPN23, PTPN4, PTPRA, PTPRG, PTPRJ, PTPRK, PTPRM, PTPRN2, PTPRS, PTRH2, PTTG1IP, PTX3, PUF60, PUM1, PUM2, PURB, PUS10, PWP1, PWWP2B, PXK, PXN, PYDC1, PYGB, PYGL,
PYROXD2, PYY, QDPR, QKI, QPCT, QPRT, QSOX2, QTGAL, QTMAN, QTRT1, RAB11FIP3, RAB11FIP4, RAB17, RAB21, RAB22A, RAB25, RAB26, RAB27A, RAB2A, RAB30, RAB32, RAB33A, RAB33B, RAB35, RAB38,
RAB3A, RAB3C, RAB3GAP2, RAB3IL1, RAB3IP, RAB42, RAB43, RAB4A, RAB5A, RAB5B, RAB5C, RAB6B, RAB7A, RAB8B, RABEP1, RABEP2, RABGAP1L, RAD21, RAD23A, RAD23B, RAD54L2, RAD9A, RAI1, RAI14, RALA,
RALGAPA2, RALGDS, RALGPS1, RALY, RAMP1, RAN, RANBP10, RANBP3, RAP1GAP, RAP1GDS1, RAPGEF1, RAPGEF6, RARA, RARB, RARRES1, RASA3, RASAL1, RASAL2, RASD2, RASEF, RASGRF1, RASGRF2, RASGRP3, RASL10B, RASL11B,
RASSF1, RASSF3, RASSF8, RAVER1, RB1CC1, RBAK, RBBP4, RBBP6, RBL1, RBM14, RBM15, RBM17, RBM19, RBM20, RBM33, RBM38, RBM39, RBM6, RBMS1, RBP2, RBPJ, RBPJL, RBPMS, RBX1, RC3H1,
RCAN1, RCBTB1, RCBTB2, RCC1, RCC2, RCCD1, RCN2, RCN3, RCOR1, RCOR3, REEP3, REEP4, REG4, REL, RELB, RELL1, RELN, RELT, RENBP, REPIN1, REPS1, REPS2, RERE, REV1, REV3L,
REXO1, REXO4, RFTN2, RFX2, RFX4, RFX5, RGL1, RGL2, RGMB, RGR, RGS10, RGS12, RGS14, RGS17, RGS20, RGS3, RGS7, RGS9, RGS9BP, RHBDD1, RHBDF2, RHBDL3, RHEB, RHEBL1, RHOBTB1,
RHOBTB2, RHOBTB3, RHOF, RHOQ, RHOT2, RIBC2, RIC8B, RICTOR, RIF1, RILPL1, RIMKLA, RIMKLB, RIMS1, RIMS3, RIN2, RIN3, RIPK1, RIPK4, RIT1, RLBP1, RLF, RMND1, RMND5A, RNASEH1, RNASEK,
RNF113B, RNF115, RNF122, RNF13, RNF130, RNF138, RNF14, RNF144A, RNF144B, RNF146, RNF149, RNF157, RNF175, RNF185, RNF186, RNF2, RNF207, RNF213, RNF216, RNF220, RNF38, RNF39, RNF43, RNH1, RNLS,
ROBO1, ROCK2, ROM1, ROPN1L, ROR1, RORA, RORB, RP9, RPA1, RPA3, RPE, RPGR, RPH3AL, RPIA, RPL19, RPL22, RPL23, RPL24, RPL27, RPL29, RPL3, RPL35, RPL39L, RPL41, RPL5,
RPL8, RPLP0, RPN1, RPP14, RPP25, RPRD1B, RPRD2, RPS10, RPS21, RPS24, RPS5, RPS6KA1, RPS6KA2, RPS6KA4, RPS6KA5, RPS8, RPS9, RPSA, RPTOR, RPUSD4, RRAGB, RRAGC, RRAGD, RRAS, RRBP1,
RREB1, RRP1, RRP15, RRS1, RSAD1, RSBN1, RSL1D1, RSPH3, RSPH9, RTKN, RTN3, RTN4, RTN4R, RTP1, RUFY3, RUNX1, RUNX3, RWDD3, RXRA, RXRG, RYBP, S100A13, S100A2, S100B, S100P,
S100PBP, S1PR4, SACK1C, SAE1, SAMD4A, SAMM50, SAP30, SAP30BP, SAR1A, SASH1, SBK1, SBNO1, SBNO2, SCAI, SCAMP3, SCAMP4, SCAND1, SCAP, SCAPER, SCARA5, SCARB1, SCARB2, SCARF2, SCD, SCD5,
SCEL, SCFD2, SCG5, SCGB1C1, SCGB1D2, SCGN, SCIN, SCLY, SCMH1, SCML4, SCN5A, SCNN1D, SCO2, SCRN1, SCTR, SCUBE1, SCUBE2, SCUBE3, SDAD1, SDC4, SDCBP, SDCCAG8, SDF2L1, SDHB, SDHC,
SDK1, SDK2, SDR39U1, SDS, SEC13, SEC22B, SEC22C, SEC23IP, SEC24A, SEC61A1, SEC61A2, SECISBP2, SECISBP2L, SEH1L, SEMA3B, SEMA3C, SEMA4A, SEMA4C, SEMA4D, SEMA5A, SEMA5B, SEMA6B, SEMA6D, SEMA7A, SENP1,
SENP3, SENP6, SEPHS2, SERAC1, SERBP1, SERF2, SERGEF, SERINC5, SERP2, SERPINA10, SERPINA12, SERPINB9, SERPINE1, SERPINE3, SERPINF1, SERTAD1, SERTAD2, SESN1, SET, SETBP1, SETD1A, SETD6, SETDB2, SEZ6, SF3A2,
SFI1, SFN, SFRP5, SFT2D2, SFTPC, SFXN2, SGCD, SGIP1, SGK1, SGMS1, SGSM1, SGTA, SH2B3, SH2D1B, SH2D4A, SH2D5, SH2D6, SH3BP2, SH3BP4, SH3D19, SH3GLB2, SH3KBP1, SH3PXD2A, SH3PXD2B, SH3TC1,
SH3TC2, SH3YL1, SHANK1, SHANK2, SHANK3, SHB, SHBG, SHC4, SHF, SHH, SHISA2, SHISA7, SHMT2, SHPRH, SHQ1, SHROOM2, SIAH1, SIAH2, SIDT1, SIDT2, SIGLEC1, SIGLEC9, SIK2, SIK3, SIL1,
SIM2, SIN3A, SIN3B, SIPA1L2, SIPA1L3, SIRAL2, SIRPA, SIRT1, SIVA1, SIX5, SIX6, SKAP1, SKAP2, SKI, SLAIN1, SLAMF1, SLAMF9, SLC10A1, SLC11A2, SLC12A7, SLC12A8, SLC13A3, SLC15A1, SLC15A4, SLC16A1,
SLC16A10, SLC16A6, SLC17A5, SLC19A1, SLC19A2, SLC1A2, SLC1A3, SLC1A4, SLC1A7, SLC20A1, SLC20A2, SLC22A11, SLC22A23, SLC23A2, SLC23A3, SLC24A3, SLC24A5, SLC25A10, SLC25A13, SLC25A16, SLC25A17, SLC25A18, SLC25A24, SLC25A25, SLC25A26,
SLC25A29, SLC25A32, SLC25A33, SLC25A36, SLC25A37, SLC25A38, SLC25A39, SLC25A4, SLC25A40, SLC25A44, SLC25A46, SLC26A1, SLC26A11, SLC26A2, SLC27A1, SLC27A3, SLC28A1, SLC29A1, SLC29A2, SLC2A1, SLC2A10, SLC2A12, SLC2A8, SLC2A9, SLC30A2,
SLC31A1, SLC33A1, SLC34A1, SLC35B2, SLC35E1, SLC35E3, SLC35E4, SLC35F1, SLC35F3, SLC35H1, SLC36A1, SLC37A1, SLC37A3, SLC38A2, SLC38A7, SLC38A8, SLC39A1, SLC39A11, SLC39A14, SLC39A6, SLC39A8, SLC3A1, SLC3A2, SLC41A2, SLC43A1,
SLC43A3, SLC44A1, SLC44A3, SLC45A2, SLC46A1, SLC46A2, SLC47A2, SLC4A2, SLC4A4, SLC5A1, SLC5A4, SLC5A6, SLC5A9, SLC61A1, SLC67A1, SLC6A15, SLC6A17, SLC6A19, SLC6A3, SLC6A4, SLC6A8, SLC6A9, SLC7A1, SLC7A11, SLC7A2,
SLC7A4, SLC7A5, SLC7A6OS, SLC7A7, SLC7A8, SLC8A1, SLC8A2, SLC9A1, SLC9A3, SLC9A8, SLCO3A1, SLCO4A1, SLCO5A1, SLFN5, SLFNL1, SLIT1, SLIT3, SLK, SLMAP, SMAD3, SMAD6, SMAD7, SMARCD2, SMC3, SMCR8,
SMG5, SMNDC1, SMOX, SMPD1, SMPDL3A, SMS, SMTN, SMUG1, SMURF1, SNAI1, SNAI2, SNAPC4, SNCA, SNCB, SND1, SNIP1, SNN, SNRNP200, SNRNP25, SNRNP35, SNRNP48, SNRNP70, SNRPA, SNRPC, SNRPD2,
SNRPE, SNRPF, SNTA1, SNTB1, SNTG1, SNX10, SNX12, SNX13, SNX16, SNX18, SNX19, SNX2, SNX22, SNX24, SNX25, SNX27, SNX29, SNX3, SNX30, SNX32, SNX4, SNX5, SNX8, SNX9, SOAT1,
SOBP, SOCS1, SOCS2, SOCS3, SOCS5, SOCS7, SORBS1, SORBS2, SORBS3, SORCS1, SORCS2, SORT1, SOSTDC1, SOX10, SOX12, SOX5, SOX6, SP1, SP8, SPACA3, SPAG17, SPAG4, SPAG6, SPAG9, SPATA12,
SPATA13, SPATA2, SPATA20, SPATA2L, SPATA4, SPATS2L, SPC24, SPEF2, SPG11, SPG21, SPHK1, SPINK8, SPIRE1, SPNS1, SPOCD1, SPOCK1, SPOCK2, SPON2, SPOP, SPP1, SPPL3, SPRED1, SPRED2, SPRY2, SPRY4,
SPRYD4, SPSB1, SPTBN1, SPTLC3, SQSTM1, SRC, SRCAP, SRCIN1, SREBF1, SREBF2, SRGAP1, SRL, SRM, SRP54, SRPK2, SRRM1, SS18, SS18L1, SSBP1, SSBP3, SSBP4, SSH1, SSH2, SSR1, SSR3,
SSU72, ST13, ST14, ST3GAL1, ST3GAL3, ST3GAL4, ST3GAL5, ST3GAL6, ST6GAL1, ST6GALNAC1, ST6GALNAC2, ST6GALNAC3, ST7, ST8SIA1, STAG1, STAG2, STAM, STAMBPL1, STARD10, STARD13, STARD3NL, STARD7, STARD9, STAT1, STAT3,
STAT5A, STAT6, STAU2, STIM1, STIP1, STK10, STK17A, STK17B, STK24, STK25, STK3, STK32A, STK32B, STK4, STK40, STMN1, STOM, STON2, STOX1, STRBP, STT3A, STT3B, STUB1, STX16, STX2,
STX3, STX4, STX6, STX7, STXBP1, STXBP5, STXBP5L, STXBP6, SUB1, SULF2, SULT1C2, SUMF1, SUMF2, SUMO3, SUN5, SUPT16H, SUPT3H, SUPT4H1, SUPT5H, SUPV3L1, SURF6, SUSD1, SUSD2, SUSD5, SUV39H1,
SUV39H2, SVIL, SVOP, SWAP70, SYDE2, SYF2, SYK, SYMPK, SYN3, SYNCRIP, SYNE2, SYNGR1, SYNJ1, SYNJ2, SYNM, SYNPO2, SYNPR, SYNRG, SYPL1, SYPL2, SYT13, SYT14, SYT17, SYT2, SYT5,
SYT8, SYTL2, TACC1, TACC3, TADA1, TAF12, TAF1C, TAF4B, TAF6L, TAF7L, TAF8, TAF9, TAGAP, TANC1, TANC2, TAOK3, TARBP1, TATDN1, TAX1BP1, TAX1BP3, TBC1D1, TBC1D10A, TBC1D13, TBC1D14, TBC1D15,
TBC1D16, TBC1D17, TBC1D2, TBC1D20, TBC1D22A, TBC1D22B, TBC1D23, TBC1D24, TBC1D2B, TBC1D5, TBC1D7, TBC1D8, TBC1D9, TBCA, TBCC, TBCD, TBCEL, TBK1, TBX2, TBX4, TBX6, TCEAL4, TCERG1L, TCF4, TCF7,
TCF7L2, TCFL5, TCN2, TDG, TDRD10, TEAD1, TEAD4, TECTA, TECTB, TEF, TEKT3, TERF2, TERT, TES, TET1, TET3, TEX10, TEX14, TEX2, TEX264, TF, TFAP2A, TFAP2E, TFAP4, TFB1M,
TFDP2, TFEB, TGFB2, TGFBI, TGFBR3, TGFBRAP1, TGIF1, TGIF2, TGM2, THADA, THAP3, THAP5, THAP8, THAP9, THEM4, THNSL1, THRA, THRAP3, THRB, THUMPD2, TIAM1, TICAM1, TIMM13, TIMM22, TIMM44,
TIMM50, TIMM8B, TIMP2, TIMP3, TINAGL1, TIPARP, TIRAP, TJP2, TK2, TKT, TLCD1, TLE1, TLE6, TLL2, TLN2, TLR1, TM2D3, TM4SF1, TM4SF19, TM9SF3, TM9SF4, TMBIM1, TMBIM4, TMC1, TMC2,
TMC4, TMC6, TMC7, TMCC2, TMCC3, TMCO4, TMED1, TMED10, TMED6, TMED8, TMEM106B, TMEM109, TMEM117, TMEM120B, TMEM126B, TMEM127, TMEM128, TMEM129, TMEM131, TMEM134, TMEM143, TMEM14C, TMEM150A, TMEM150C, TMEM163,
TMEM167B, TMEM17, TMEM170B, TMEM171, TMEM177, TMEM181, TMEM184B, TMEM186, TMEM192, TMEM201, TMEM203, TMEM204, TMEM218, TMEM219, TMEM229B, TMEM38B, TMEM44, TMEM51, TMEM52, TMEM53, TMEM67, TMEM71, TMEM80, TMEM86A, TMEM97,
TMOD1, TMPRSS5, TMSB4X, TMTC2, TMTC4, TNFAIP2, TNFAIP3, TNFRSF13C, TNFRSF14, TNFRSF19, TNFRSF1B, TNFRSF25, TNFRSF8, TNFSF4, TNFSF9, TNIK, TNK2, TNKS2, TNNI3, TNP1, TNPO2, TNRC6A, TNRC6B, TNS3, TOB2,
TOE1, TOLLIP, TOM1, TOM1L2, TOMM20, TOMM34, TOMM6, TOMM7, TOP1, TOP2B, TOR1AIP1, TOX, TP53INP2, TPCN1, TPCN2, TPD52L2, TPH2, TPP1, TPP2, TPPP, TPPP3, TPRA1, TRA2B, TRAF1, TRAF2,
TRAF3, TRAF3IP2, TRAF3IP3, TRAF4, TRAF5, TRAK1, TRAK2, TRAM2, TRAP1, TRAPPC2L, TRAPPC3, TRAPPC6A, TRAPPC9, TRDN, TREH, TREX1, TREX2, TRH, TRIB1, TRIB2, TRIM2, TRIM25, TRIM3, TRIM32, TRIM33,
TRIM37, TRIM38, TRIM39, TRIM41, TRIM47, TRIM56, TRIM62, TRIM63, TRIM67, TRIM7, TRIM8, TRIM9, TRIO, TRIOBP, TRIP13, TRIP6, TRIT1, TRMT11, TRMT112, TRMT2A, TRMT6, TRMT61A, TRMU, TRNP1, TRPC4AP,
TRPM1, TRPM3, TRPM7, TRPM8, TRPS1, TRPV2, TRPV3, TRUB2, TSC1, TSC22D1, TSC22D3, TSEN34, TSG101, TSGA10, TSHZ2, TSKU, TSPAN1, TSPAN10, TSPAN14, TSPAN15, TSPAN3, TSPAN4, TSPAN5, TSPAN9, TSPO,
TSPYL2, TTC23L, TTC28, TTC3, TTC39A, TTC7A, TTC7B, TTC8, TTC9B, TTLL1, TTLL12, TTLL13, TTLL4, TTLL7, TTLL9, TTYH2, TTYH3, TUBA1B, TUBA1C, TUBA8, TUBB, TUBB2A, TUBB3, TUBG1, TUG1,
TULP3, TULP4, TUSC3, TWIST1, TXLNA, TXLNB, TXN, TXNDC11, TXNIP, TXNL4A, TXNRD1, TXNRD2, TYMS, TYR, TYRO3, TYRP1, U2AF2, UAP1L1, UBA2, UBA52, UBA7, UBAC2, UBAP2, UBASH3B, UBB,
UBC, UBE2B, UBE2D1, UBE2D3, UBE2D4, UBE2H, UBE2I, UBE2J1, UBE2K, UBE2L3, UBE2N, UBE2O, UBE2Q1, UBE2R2, UBE2U, UBE2V1, UBE2V2, UBE4B, UBL4A, UBL4B, UBL5, UBN1, UBQLN1, UBR2, UBR3,
UBR4, UBR5, UBTD2, UBTF, UBXN11, UBXN6, UCK2, UCKL1, UCN2, UFSP1, UGCG, UGDH, ULK3, ULK4, UMODL1, UMPS, UNC13A, UNC13C, UNC13D, UNC80, UNC93B1, UNG, UNK, UNKL, UPF3A,
UPK2, UPK3A, UPP1, UQCRC2, URB1, URGCP, URM1, UROD, UROS, USE1, USF2, USH2A, USHBP1, USO1, USP1, USP10, USP13, USP20, USP24, USP28, USP3, USP31, USP32, USP35, USP36,
USP48, USP49, USP54, USP6NL, USP9X, USPL1, UST, UTP18, UTP20, UVRAG, UXS1, VAC14, VANGL1, VAPA, VASP, VAT1, VAV1, VAV3, VCF2, VDAC1, VDAC2, VEGFB, VEPH1, VEZF1, VGF,
VGLL4, VILL, VMA21, VPS11, VPS13B, VPS13C, VPS13D, VPS18, VPS26A, VPS33A, VPS35, VPS37B, VPS37C, VPS41, VPS4A, VPS52, VPS53, VPS54, VPS8, VSTM2A, VTCN1, VTI1A, VWA1, VWC2L, VWCE,
VWF, WARS2, WAS, WASF3, WASL, WBP2, WBP4, WDFY1, WDFY2, WDFY3, WDR1, WDR12, WDR18, WDR19, WDR25, WDR3, WDR31, WDR35, WDR36, WDR37, WDR4, WDR43, WDR6, WDR64, WDR7,
WDR70, WDR73, WDR81, WDR90, WDR91, WDSUB1, WEE1, WFDC10A, WFS1, WHAMM, WIPF1, WIPI1, WNK2, WNT2B, WNT4, WNT7B, WRNIP1, WSB1, WSB2, WWC1, WWC2, WWP2, WWTR1, XPNPEP1, XPO1,
XPO4, XPO6, XRCC1, XRCC5, XRN1, XYLB, XYLT1, YAF2, YAP1, YBX1, YBX2, YDJC, YEATS4, YIF1B, YIPF5, YKT6, YPEL2, YTHDF1, YTHDF2, YWHAH, YWHAQ, YY1AP1, ZAP70, ZBED3, ZBED4,
ZBP1, ZBTB10, ZBTB12, ZBTB16, ZBTB17, ZBTB2, ZBTB20, ZBTB24, ZBTB25, ZBTB34, ZBTB35, ZBTB37, ZBTB38, ZBTB4, ZBTB40, ZBTB43, ZBTB7C, ZBTB8B, ZC3H11A, ZC3H12C, ZC3H13, ZC3H15, ZC3H18, ZC3H4, ZC3H7A,
ZC3H7B, ZC3H8, ZC3HAV1, ZC3HC1, ZCCHC10, ZCCHC14, ZCCHC2, ZCCHC3, ZCCHC9, ZCRB1, ZDHHC11, ZDHHC14, ZDHHC17, ZDHHC4, ZDHHC7, ZDHHC8, ZEB2, ZFAND2A, ZFAND3, ZFAND5, ZFAT, ZFC3H1, ZFHX3, ZFP36L1, ZFP36L2,
ZFP64, ZFP91, ZFPM1, ZFPM2, ZFYVE1, ZFYVE16, ZFYVE26, ZFYVE28, ZFYVE9, ZHX3, ZIC1, ZIC2, ZIC5, ZKSCAN1, ZKSCAN2, ZMAT3, ZMIZ1, ZMYND12, ZMYND8, ZNF10, ZNF114, ZNF12, ZNF169, ZNF184, ZNF197,
ZNF213, ZNF219, ZNF232, ZNF24, ZNF263, ZNF276, ZNF280B, ZNF292, ZNF311, ZNF317, ZNF318, ZNF324, ZNF326, ZNF333, ZNF341, ZNF354B, ZNF362, ZNF366, ZNF367, ZNF394, ZNF395, ZNF438, ZNF440, ZNF469, ZNF487,
ZNF500, ZNF503, ZNF507, ZNF512, ZNF512B, ZNF516, ZNF518B, ZNF521, ZNF524, ZNF532, ZNF536, ZNF549, ZNF559, ZNF579, ZNF589, ZNF608, ZNF609, ZNF618, ZNF620, ZNF622, ZNF629, ZNF638, ZNF639, ZNF644, ZNF648,
ZNF652, ZNF667, ZNF668, ZNF687, ZNF688, ZNF689, ZNF697, ZNF703, ZNF704, ZNF706, ZNF710, ZNF716, ZNF718, ZNF747, ZNF75A, ZNF76, ZNF768, ZNF771, ZNF774, ZNF778, ZNF787, ZNF790, ZNF827, ZNF839, ZNF84,
ZNF843, ZNF853, ZNF862, ZNFX1, ZNHIT2, ZNHIT3, ZNRF2, ZNRF3, ZSCAN21, ZSCAN22, ZSCAN4, ZSWIM5, ZXDC, ZZZ3
